# Infertility, female, associated with anovulation

Organism: Homo sapiens
Source: Enrichr library PheWeb 2019
Set type: genes mapped to variants associated with a trait
Resource: http://pheweb.sph.umich.edu/

Genes (20):
C1orf174, CFAP263, CTD-2545M3.6, DIRAS2, FGF1, GADD45G, IMPG1, KCNMA1, PALM2AKAP2, PCDH15, PRSS54, SLC52A3, SPIB, TTC9, UQCRFS1, USP6NL, ZDHHC11, ZDHHC11B, ZNF479, ZNF675
